GO term: Rho GDP-dissociation inhibitor binding
Species: Sus scrofa
Database: Gene Ontology annotations
Description: Binding to a Rho GDP-dissociation inhibitor protein.
Identifier: GO:0051022
Synonyms: Rho GDI binding
Parent terms: is a GDP-dissociation inhibitor binding
Aspect: molecular function
Evidence codes: IEA electronic annotation; ISS sequence or structural similarity

Genes annotated directly (2):
- PLXNB3 (plexin B3): enables, IEA
- RHOA (ras homolog family member A): enables, ISS
